cardiac ventricle morphogenesis
Homo sapiens, Gene Ontology annotations

The process in which the cardiac ventricle is generated and organized. A cardiac ventricle receives blood from a cardiac atrium and pumps it out of the heart.

Identifier: GO:0003208
Parent terms: is a cardiac chamber morphogenesis; part of cardiac ventricle development
Child terms with annotated genes: cardiac ventricle formation (5); cardiac left ventricle morphogenesis (15); cardiac right ventricle morphogenesis (16); ventricular cardiac muscle tissue morphogenesis (38)
Aspect: biological process
Evidence codes: IEA electronic annotation; ISS sequence or structural similarity; TAS traceable author statement

Genes annotated directly (2):
- GATA4 (GATA binding protein 4): involved in, TAS PMID:20347099
- HEY1 (hes related family bHLH transcription factor with YRPW motif 1): involved in, ISS

Genes annotated directly: involved in, ISS; IEA (5):
- DLL4 (delta like canonical Notch ligand 4)
- ENG (endoglin)
- HEY2 (hes related family bHLH transcription factor with YRPW motif 2)
- HEYL (hes related family bHLH transcription factor with YRPW motif like)
- NOTCH1 (notch receptor 1)

Further genes annotated to more specific terms (52):
- BMP10 (bone morphogenetic protein 10)
- BMPR1A (bone morphogenetic protein receptor type 1A)
- CPE (carboxypeptidase E)
- DSP (desmoplakin)
- EDNRA (endothelin receptor type A)
- FGFR2 (fibroblast growth factor receptor 2)
- FKBP1A (FKBP prolyl isomerase 1A)
- FOXF1 (forkhead box F1)
- FOXH1 (forkhead box H1)
- GATA3 (GATA binding protein 3)
- GSK3A (glycogen synthase kinase 3 alpha)
- HAND1 (heart and neural crest derivatives expressed 1)
- HAND2 (heart and neural crest derivatives expressed 2)
- ISL1 (ISL LIM homeobox 1)
- JAG1 (jagged canonical Notch ligand 1)
- LRP2 (LDL receptor related protein 2)
- MED1 (mediator complex subunit 1)
- MEF2C (myocyte enhancer factor 2C)
- MESP1 (mesoderm posterior bHLH transcription factor 1)
- MIR17HG (miR-17-92a-1 cluster host gene)
- MYBPC3 (myosin binding protein C3)
- MYH6 (myosin heavy chain 6)
- MYH7 (myosin heavy chain 7)
- MYL2 (myosin light chain 2)
- MYL3 (myosin light chain 3)
- NKX2-5 (NK2 homeobox 5)
- NOG (noggin)
- NPY2R (neuropeptide Y receptor Y2)
- NPY5R (neuropeptide Y receptor Y5)
- NRG1 (neuregulin 1)
- PKP2 (plakophilin 2)
- POU4F1 (POU class 4 homeobox 1)
- PROX1 (prospero homeobox 1)
- RBPJ (recombination signal binding protein for immunoglobulin kappa J region)
- RYR2 (ryanodine receptor 2)
- SEMA3C (semaphorin 3C)
- SFRP2 (secreted frizzled related protein 2)
- SMAD4 (SMAD family member 4)
- SMAD7 (SMAD family member 7)
- SOX4 (SRY-box transcription factor 4)
- TBX20 (T-box transcription factor 20)
- TBX5 (T-box transcription factor 5)
- TGFB1 (transforming growth factor beta 1)
- TGFB2 (transforming growth factor beta 2)
- TGFBR1 (transforming growth factor beta receptor 1)
- TGFBR2 (transforming growth factor beta receptor 2)
- TGFBR3 (transforming growth factor beta receptor 3)
- TNNC1 (troponin C1, slow skeletal and cardiac type)
- TNNI3 (troponin I3, cardiac type)
- TNNT2 (troponin T2, cardiac type)
- TPM1 (tropomyosin 1)
- ZFPM2 (zinc finger protein, FOG family member 2)
